# co-transcriptional mRNA 3'-end processing, cleavage and polyadenylation pathway

Organism: Schizosaccharomyces pombe
Source: Gene Ontology annotations
Aspect: biological process
Evidence codes: IBA biological aspect of ancestor; IC inferred by curator; IEA electronic annotation; IGI genetic interaction; IMP mutant phenotype; IPI physical interaction; ISO sequence orthology

Any process involved in transcription termination-coupled 3' processing of RNA polymerase II mRNA transcripts by the 3' end cleavage and addition of a poly(A) tail.

Genes annotated directly (11):
- pla1 (mRNA cleavage and polyadenylation specificity factor poly(A) polymerase Pla1): involved in, IGI with SGD:S000001710 PMID:8692700
- pfs2 (mRNA cleavage and polyadenylation specificity factor complex, WD repeat protein Pfs2): involved in, IMP PMID:15743824
- seb1 (poly(A)site selection protein Seb1): involved in, IMP PMID:27401558
- rna15 (RNA-binding protein): involved in, IC; IEA
- mpe1 (RBBP6 family ubiquitin-protein ligase E3): involved in, ISO
- ssu72 (RNA polymerase II CTD phosphatase Ssu72): involved in, IC; IBA
- ctf1 (cleavage and polyadenylation specificity factor complex subunit Ctf1): involved in, IPI with rna14 PMID:28567704; IEA
- iss1 (fip1-like pre-mRNA polyadenylation factor): involved in, IMP PMID:32101745
- rna14 (cleavage and polyadenylation specificity factor complex subunit Rna14): involved in, IMP PMID:26581324; IBA
- pin1 (peptidyl-prolyl cis-trans isomerase Pin1): involved in, IMP PMID:32282918
- ipa1 (mRNA processing protein): involved in, ISO

Genes annotated directly: involved in, IC (11):
cft1, cft2, dis2, msi2, pcf11, ppn1, pta1, SPOM_SPAC22H10.05C, swd22, ysh1, yth1

Identifier: GO:0180010
Synonyms: cotranscriptional 3' processing of RNA polymerase II mRNA transcripts
Parent terms: is a mRNA 3'-end processing; is a co-transcriptional RNA 3'-end processing, cleavage and polyadenylation pathway
